# sulfate transmembrane transport

Organism: Aspergillus nidulans FGSC A4
Source: Gene Ontology annotations
Aspect: biological process
Evidence codes: IBA biological aspect of ancestor; IDA direct assay; IEA electronic annotation; IMP mutant phenotype

The directed movement of sulfate across a membrane.

Genes annotated directly (4):
- ANIA_06254 (protein dicA): involved in, IBA
- ANIA_03157 (SulP family inorganic anion transporter): involved in, IEA
- ANIA_00066 (putative mitochondrial oxaloacetate transporter (Oac)): involved in, IEA
- ANIA_02730 (sulfate permease sB): involved in, IBA; IEA | acts upstream of or within, IDA PMID:17223367; IMP PMID:10572125; IMP PMID:17223367

Identifier: GO:1902358
Synonyms: sulphate transport
Parent terms: is a inorganic anion transport; is a transmembrane transport; is a sulfur compound transport
